# forebrain neuron development

Organism: Homo sapiens
Source: Harmonizome dataset GO Biological Process Annotations 2023
Set type: biological process
Association: gene-biological process associations from curated gene annotations
Measurement: association by literature curation

The process whose specific outcome is the progression of a neuron that resides in the forebrain, from its initial commitment to its fate, to the fully functional differentiated cell. (Gene Ontology, GO_0021884)

Genes (7):
ATP7A, CCL14, FGFR2, LHX6, LHX8, PLXNA3, RAPGEF2

Link: http://amigo.geneontology.org/amigo/term/GO_0021884
